# first (dorsal) preoptic domain

Organism: Mus musculus (genes given as human orthologs)
Source: Harmonizome dataset Allen Brain Atlas Adult Mouse Brain Tissue Gene Expression Profiles
Set type: tissue
Association: gene-tissue associations by differential expression of gene across tissues
Measurement: gene expression by in situ hybridization

High expression (218):
CHEK1 FRMPD2 ZBTB14 SYDE2 PBX1 METTL1 ANKRD65 TP73 SPINK1 NLRC5 TFAP2E GPRASP1 BICDL2 ENO4 MEST OR51A7 NT5C1B NGFR SPATA9 ECEL1 ESR1 MZT1 LMO1 TTLL4 GPC3
PRPS1L1 P3H3 PDZRN4 GAL CLEC4G PIERCE2 MC4R GRIK1 OXT UBA1 TXNDC2 LHX6 PUDP PGR AR P2RX1 COQ8B ACVRL1 RNF25 ARHGAP4 NGB NTS OR9A2 THSD7B APOA1
PCDH8 FGD6 TRIM55 VPS28 ACO1 PNOC COMMD8 HESX1 CABYR B3GNT8 SPCS2 TMEM190 HAPLN1 IDH1 NR2F2 SEMA3C RAB27B KTI12 MZF1 RFTN1 CENPH TRH XPO1 PUS7 USP11
PCDH17 LECT2 NDFIP1 CMTR1 GPR62 GTSF1L GPATCH2 PARP8 PDIA6 C10orf90 OPRK1 IL4I1 RXFP3 PIGY AMACR LINS1 NR2C1 TEX22 FABP1 PODXL2 TMEM183A BLCAP BOLL TBC1D16 PEX7
DERL2 PRPF6 ACTRT2 GNAI3 S100PBP POLA1 NUP88 ZNF483 ZSCAN20 DOP1A RPS21 GUCA2A GPR87 CAV3 AVP INS BCAP29 GPR101 CD99L2 GALNTL6 TBCK IFIT1B RAB4B EXOSC7 NENF
PPM1M ORMDL3 RPS15 WSB1 AHCY TMEM179 PHOSPHO2 GNRH1 ARHGAP27 KCNK16 VAV1 PGD TP53BP1 FSTL5 GPR22 HEATR1 AGPAT1 CPLANE1 GAD2 EPM2AIP1 SLC5A8 ERP29 PEG10 TMEM86A MTTP
CD8B N4BP1 TBL3 RESP18 BPIFA1 VAT1 RPN2 STARD3NL RBBP6 RPL3L COL4A4 FGF14 HSD3B1 SCARA5 LMBR1 EFNA5 ADAMTS18 PRPF19 PRELID1 MINAR2 AAMP PCDH11X MARCHF7 CBX7 CADM1
ITIH3 SIGIRR RNF213 CD247 AP4M1 CIB2 SEC61A2 PRMT1 ZNF444 STRIP1 FHL1 GTF2H2 EXOC3 PEBP4 GSTP1 SCARB2 CALCR TPO GOLGA5 PDIA2 ARVCF KDM5A KPRP NME3 TRAT1
TMEM161B RPS3 ZFP57 TXNDC5 HAP1 GNL3L GABRG1 IGBP1 ASCL1 SMARCA4 RPL10 PCYOX1 PDIK1L CYP24A1 SHISA2 NRG4 PAK3 GNAI2

Low expression (356):
MCM2 RWDD4 PLXDC1 SCRT2 TBC1D12 OSTN OR51T1 CDK5RAP2 NOX1 LIPF FBXW8 KRT73 CXorf65 HPGD MUCL3 DIPK1C STK3 TEX30 CD164L2 TIGD5 NUP133 IRAG2 TG FARP1 GLT8D2
CBLN3 WDR64 NADK2 ELP4 KCNJ3 PRX CYP2R1 NUAK2 ACTL6A BHLHE23 SMC2 GPRC6A LOC101928761 SPATA4 TOMM22 MTHFD2L KYAT3 PATJ KIF20A UCP3 RAPGEF6 CD177 RAB34 HILPDA DIO2
UNC93A INHBB MYLK3 CACNA1S ACP3 LAMC2 KANSL1L KIF1C DESI2 CHCT1 RPS6KA3 NRN1L GNA12 PCDHGB1 CEP57 NOTCH1 ZFP62 AMZ1 STOML3 CDC37 QRICH2 MED24 FXYD3 ZFP2 PLAA
LARGE2 MON1A CEP72 IFT122 VIPR1 VPS13A RWDD1 PGBDF RIPOR3 SCUBE3 OR3A3 SUN3 SCGB3A1 LYPD5 HUS1B KRT36 ABCB8 ERF MATN3 HAS2 NFYA RBFA OTOP2 ZFC3H1 DUOX1
NIM1K QTMAN PTK7 FCER1A ARAP2 GTF2E1 CHRD ZNF180 MAN2A1 AKR1C3 ZNF780B PRCP HDAC9 TNKS2 NOL10 FOXI1 MCTS1 AP1G2 HAS3 OTOP1 IPO11 BBS1 PPFIA1 TLL1 LMOD2
DUSP13B MYBPHL TLR7 GK5 ZNF559-ZNF177 POLE4 NMRK2 SCRN3 P3H2 PSD4 FOXK2 TENT5D STARD10 ST3GAL6 MBD1 SHISA4 USF3 SV2B POLR1C LGALS3 WWP1 DNAI2 HDAC1 CRY1 CAPN1
RBMX PRKAA2 CENPP MED20 VAX2 NAT8B OR10C1 MARCHF9 KATNB1 SIAH2 PLS1 GTPBP1 MSL1 NPHP4 SKP2 INPP4A NLRP4 TMEM216 OTUD4 LRBA GPR4 KAZALD1 RAB3IP RGS6 MKKS
FRAT2 SNAP23 OCA2 STAG1 NUP210L GFOD1 DKC1 CEP43 SLC75A1 ARHGEF28 STRBP ENO1 HOXC5 ELL2 TEKT5 SGMS2 KLHL27 TRIM65 AHDC1 ZMAT3 SLC34A3 RHOH HMGCL LARP6 PRRG1
METTL21C TPX2 TTLL7 RPP14 CSTA TCF19 S100A13 TMEM170A DAB2 ZBTB16 SLC22A16 ATG9A RAB3D GTPBP3 TBC1D2B NDUFA3 PLPPR1 DLGAP3 NPNT SPRED2 SUDS3 ARFIP1 ARL8B PIGG EXTL1
TEX26 HEXA TECRL SCNN1B CPD BTBD8 ZRANB3 UEVLD KDM7A DDX4 TMTC3 IGF1R TAF2 TSPAN12 PTPN3 KLHDC7A NAALADL2 BIN3 CCDC43 NDUFA1 MARK1 BRSK2 GNB5 ADAM18 TRAK1
FBXW5 EPG5 HECW1 BLZF1 GRAMD1B DDX49 LRIG2 PUS7L RIIAD1 GEMIN6 CPB1 TNMD TCF12 WDR54 WRN MYB KCNQ2 ZNF665 PFKFB1 TMEM263 DHX37 TXLNA METTL13 DIO1 KSR1
DTD2 PAPLN C4orf50 ACADM RBM41 PPIL4 LRP4 C9orf40 THEM4 TBC1D32 GPCPD1 OSGEPL1 TRIM71 CACNB4 PCDHGB2 FTH1 WRAP53 NPAS3 EFR3A EPC2 TTC28 DNAH14 KRT77 ADCY1 FRRS1L
ANKS1A RPGRIP1 MTPAP KDM4C SSNA1 CRIPT SH2D4A COXFA4L2 INTS6L RNF112 HOXD1 PTPN14 TDRD9 EIF1AY ATP4A TMEM232 STON2 TRAPPC6A PAIP1 CRISP1 CFAP58 PSMC3 ZNF638 ABHD17A NTNG2
SNF8 LSMEM1 VWA5B1 SORT1 RGS13 CLGN DMXL1 LRRFIP1 AFF1 CDS1 COQ3 SHMT2 DAPK3 MYADML2 ZBTB42 DCAF6 TMEM139 RASAL2 C11orf87 COX20 RTP2 RASSF6 UBE2G1 CBX8 CCDC186
PRSS36 CYP3A7 RAP1B ZDHHC24 TAF1B SAMM50
